# PD226259

Organism: Homo sapiens
Source: Probes & Drugs

Targets (5):
- MAPT (microtubule associated protein tau): biochemical pActivity 4.5
- MEN1 (menin 1): biochemical pActivity 4.9
- FTL (ferritin light chain): biochemical pActivity 4.5
- ALDH1A1 (aldehyde dehydrogenase 1 family member A1): biochemical pActivity 4.8
- KMT2A (lysine methyltransferase 2A): biochemical pActivity 4.9
